GO term: inter-Golgi cisterna vesicle-mediated transport
Species: Bos taurus
Database: Gene Ontology annotations
Description: The directed movement of substances from one Golgi cisterna to another, mediated by small transport vesicles.
Identifier: GO:0048219
Synonyms: inter-Golgi cisterna transport
Parent terms: is a intra-Golgi vesicle-mediated transport
Aspect: biological process
Evidence codes: IBA biological aspect of ancestor; IMP mutant phenotype

Genes annotated directly (2):
- GOSR1 (golgi SNAP receptor complex member 1): involved in, IBA
- USO1 (USO1 vesicle transport factor): involved in, IMP PMID:1512287
